Organism: Mus musculus
Source: TFLink, small- and large-scale evidence (part 2 of 2)

Targets, continued:
Klhl35, Lamp1, Ube2d3, Mrpl12, Ift172, Cdipt, Ss18l2, Rbm4, Spsb3, Bpnt1, Rps6kb2, Hopx, Lbh, Polr3gl, Slc39a7, Snap23, Rrbp1, Ugcg, Ankrd28, Hist1h2ap, 4933408J17Rik, Tmem63a, Mrps16, Slc25a23, Rcc1,
Pcbp4, Xpnpep1, Mrpl45, Dnhd1, Prr5, Slc26a4, Kri1, Ift80, Eps15, Ccnj, Arhgap12, Ska2, Mrps30, Dnal1, Mettl23, Zfp605, Rap1gap, Trip6, Tlcd4, Dzip1l, Osgepl1, Skp1, Mplkip, Ppfia3, Ttll4,
Gapdhs, Peg3, Stil, Cep78, Acaa1a, Ino80e, Lrrc8a, Rere, Apoe, Ndufa11, Perm1, Itgb3bp, Ppib, Sftpb, Stx12, Pepd, Elp5, Ankrd50, Lrpprc, Mllt3, Abra, Stt3a, Pgam1, Pnkp, Rpl35a,
Dynll2, Lemd2, Pcna, Fen1, Ccdc136, Pcsk7, Ddx4, Zfp408, Tnrc6b, Dyrk2, Ppp2cb, Gm21985, Rad9a, Ctdspl, Itga3, Tgfbrap1, Tnks2, Jpt2, Csgalnact2, Rbms1, Ppp1r9a, Hkdc1, Kcnh2, Jade1, Dnah7b,
Arl4d, Osbpl11, Gpr20, Mrpl20, Tnfaip8l2, Fimp1, Mapk6, Arhgef39, Commd2, Kdm5b, Rpl36a, Litaf, Cdc23, Cenpw, Tefm, Atad1, Golga2, Septin2, Tada2a, Jmjd7, Sanbr, Kdelr1, Urgcp, Sema6d, Yif1b,
Kctd9, Spryd4, Cnot6, Tnfrsf26, Slc5a3, Lamb1, Adam10, Dcbld2, Zfp62, Bbs2, Tdg, Mettl28, Smim7, Ypel1, Psmf1, Tmem107, Rcan3, Psma3, Cep20, Gpr155, Ipmk, Rin3, Cdk5rap3, Asb7, Slc68a2,
Ssbp1, Cetn3, Pbrm1, Sfswap, Rps19, Garin5a, Pfkp, Ptp4a2, Zfp770, Ccnb2, Mlx, Mcph1, Gclm, Zcchc17, Add1, Vcf2, Ift88, Myorg, Lims1, Usp5, Uqcrh, Scaf11, Enah, Pgap3, Zfp24,
Cttnbp2nl, Gatc, Tmem169, Arl2bp, Snapc4, Ppp2r5e, Pank3, Tex14, Gm5447, Pum2, Vim, Tmem183a, Twf2, Radil, C8g, Usp37, Ets1, Vps37a, Aldh18a1, Pcm1, Kars1, Bach2, Mrnip, Arih1, Zfp521,
Gtf2b, Setdb2, 1810062G17Rik, Sulf2, Pabpc4, Mrfap1, Ercc6l, Med13, Tmem87a, Ifi27, Zcchc2, Sertad1, Tdrd3, Bclaf3, Hdac10, Gfm2, Tpm1, Iffo2, Pdcl3, Sertad2, Ino80, Dpy19l3, Taf8, Zbed6, Tmem258,
Frat1, Hspd1, Mospd1, Ier5l, Plekha2, Drc10, Rabac1, Tbc1d1, Adcy6, Rtn2, Slc15a4, Ttbk2, Abt1, Nup155, Edrf1, Pagr1a, Srd5a3, Gm20503, H2ac18, Polr2a, Bend4, Atp1a1, Pik3r2, Rae1, Ilrun,
St3gal6, Ccdc141, Gzf1, Plcb4, Ndufb9, Ints12, Apcdd1, Dnmt1, Abca7, Gdf9, Mex3b, Ubald1, Zfp961, Odad4, C1qbp, Chmp5, Pcbp1, Tph2, Pigk, Nup153, Pdlim1, Aptx, Me1, Armcx5, Taf5l,
Naa25, Hand2, Camk2g, Gm29394, Itpa, Mpc1, Hnrnpm, Tango6, Tmem176b, Etv1, Ftcd, Amacr, Vpreb1a, Rab24, Mpv17, Eif2b2, Nek8, Slc22a17, Topors, Rnpc3, Cdk5r1, Slc45a4, Emc7, 2310009B15Rik, Leo1,
Gps1, Ggnbp1, Trio, Fam171a1, Ptpn21, Stk4, Slc30a7, Krt19, Siah1a, Alg11, Baiap2, Rpl13, Zfyve27, Cflar, Sh3bp2, Paip1, Strap, Dad1, Slc4a2, Fgf9, Ism1, Golph3, Zfp229, Zranb3, Tmem39b,
Dnal4, Plekha1, Pam16, Hdac4, Synm, Tor1aip1, Arhgef11, Ndufs6, Anln, Frzb, Psma1, Vasp, Marveld3, Pcid2, Resf1, Rab18, Arhgap1, H2ac6, Kremen1, Txnip, 3300002I08Rik, Spsb1, Rsl1d1, Emc3, Cald1,
Cdca2, Gtf2a2, Cox18, Scrn2, Bmf, Cog4, Mamdc4, H2ax, R3hdm1, Med20, Iftap, Rgmb, Clu, Acot8, Usp22, Ilf3, Them6, Fam114a1, Abca4, Ppp1cb, Zfp148, Pter, Ccng2, Mypn, AA474408,
Rcc2, Clpp, Kctd20, Slc23a1, Virma, Rnf168, Tshr, Rbbp5, Hspa12a, Rnf139, Pdia3, Dglucy, Snapc2, Cnn3, Hadha, Myl12a, Eif2b5, Ripply3, Rnf10, Spidr, Zfp672, Csrp2, Cic, Plpp1, Ezh2,
Vbp1, C2cd4b, Ubr3, Tssc4, Tent5a, Tmem138, Tubb2b, Agpat5, Zfp27, H2bc9, Unc13d, Csnk2a1, Rrp36, Mrps33, Hmg20b, Ech1, Zfp334, Atp1b3, Alg14, Hmgcll1, Utp15, Aldh16a1, Grtp1, Fgf20, Rangrf,
Mus81, Trim21, Gprasp1, Fbxo36, Mepce, Ecpas, Osbpl9, Inpp5j, Xtbd1, Atp5mj, Pias3, Ankrd42, Tent5d, Tpcn1, Apbb2, Flad1, Adora2b, Coro7, Hcfc2, Rpusd4, Fbxo48, Ccdc82, Fanca, Cfap46, Nr1h5,
Phldb2, Sec14l1, Alpi, Fkbpl, H2ac12, Fbxw5, Frat2, Rrm1, Shld2, Col28a1, Ifngr2, Copb1, Gen1, Lrrc27, Dnaja4, Selenbp1, Rwdd1, Naa38, Fitm2, Ndufa6, Dcun1d5, Zer1, Gucd1, Asns, Fbxo24,
Zdhhc21, Edn1, Mrpl41, Frs2, Znhit1, Gmpr, Cnot6l, Atpsckmt, Msl2, Pla2g4f, Cyp39a1, Dnajc19, Clpx, Nrde2, Il10rb, Mnat1, Fhip2a, Metap1d, Fibp, Rabgap1, Saxo6, Orc5, Reps1, Hmgxb4, Nmrk2,
Nt5m, Eef1a1, Cd248, Hmgn2, Nppb, Mob1b, Ipo5, Crat, Rpl7, Spaca6, Vamp5, Irak4, Prpf3, Hif3a, Nectin3, Srsf5, Elof1, Srebf1, Rpsa, Foxm1, Osbpl6, Rbpj, Pcdh17, Srsf6, Ssc4d,
2700049A03Rik, Rac1, Fam174c, Epo, Nrbp1, Tra2b, Fubp1, Akirin1, Cacng2, Dnajc8, Fhl3, Srsf7, Trp53, Lxn, Kbtbd4, Atf7, Tpm3, Baiap2l1, Pitx2, Cd47, Set, Ftl1, Eif5, Gm21974, Morn1,
Rab40c, Snx14, Ubfd1, Pdk3, Aldh7a1, Acsf2, Ttll13, Specc1, Frrs1, Lias, Tmem164, H2ac20, Ggta1, Gid4, Kat6b, Hps1, Bach1, Atad2, Otog, Gapdh, Cgref1, Ca13, Got2, Swi5, Bag1,
Ccnt1, Nt5c2, Cul2, Polr2i, Morf4l1, Aicda, Cep170, Zbtb25, Supt6, Cdca7, Dgat1, Rgl1, Ppp2r1a, Mllt10, Ppp1r1a, Med19, Hbp1, Zyx, Castor1, Mbtps2, Eif2a, Snrpa, Prkag1, Ap2m1, Mfhas1,
Exoc5, Sgk3, Mcu, Zfp322a, Myl9, Colec12, Eid1, Zfp512b, Zbtb7a, Ifit1, Spag17, Gpr15lg, Espn, Nat8f1, Kctd21, Cyhr1, Tubg1, Palld, Rnf214, Atf3, Appl2, Hspe1, Ulk4, Usp38, Uqcc5,
Fut8, Slc12a6, Rrp7a, Mcrip2, Uqcc2, Bloc1s1, Foxj2, Ifi204, Dact3, Bora, Ralgapa2, Rhobtb1, Slc33a2, Vamp4, Sf3b4, Cpeb2, Mpv17l, Ralgapb, Snapc5, Uba1, Vps41, Ctbp2, Ndufv1, Btg1, Mfsd11,
Cyrib, Acbd6, Tcf7l2, Fam151b, Mtres1, Brwd1, Piezo1, Sec13, Mis18a, AW554918, Hnrnpll, Klhl26, Tmpo, Akap8, Bub1, Ptpn2, Timeless, Dip2b, Sar1b, Mbip, Yy2, Mov10l1, Cryz, Plagl2, Ms4a1,
Habp4, Bambi, Tfb1m, Sphk2, Tagln2, Letm1, Coq6, Rpn2, Syde1, Wdr74, Zfpm1, Zfp593, Pfdn1, Gm49342, D3Ertd751e, B3gat3, Tcaf1, Tsnax, Nomo1, Rab11fip2, Irgq, Sir2l1, Srrm2, Tmigd1, Pfkm,
Lrrc75a, Camsap2, Med29, Dbil5, Exoc3, Herc1, Eme1, Sntb2, Tuba1a, Csnk1a1, Srp9, Zfp524, Pbx2, Acer3, Drg1, Zfp945, Pgap2, Zc3h7a, Trpm5, Svep1, Tcf3, Adgrl2, Uqcrc1, Rragc, Hspa9,
Bicd1, Rap2a, Tufm, Zfp784, Tnnc1, Rpl18, Camkmt, Ears2, Slc7a5, Meis2, Tspan33, Akap7, Ksr1, Rest, Klf2, Rnf181, Stxbp6, Espl1, Ing3, Camsap1, Txndc11, Rnf13, Nol10, Zxdc, Igsf8,
Efcab3, Snd1, Rc3h1, Hmgb1, Btg3, Dhx8, Bcl7b, B4galt4, Ptpru, Chd3, Mtif2, Pea15a, Enoph1, Lnpk, Zfp7, Wdr73, Cox5a, Proser3, Rcn1, Idh3b, Rnasek, Smarcd3, Slc41a1, 2210418O10Rik, Zfp451,
Smg7, Dcaf12, Snx17, Itpka, Atp5po, Fahd1, Sigmar1, Atp11b, Gspt1, Eif2b1, Hmgn1, Esf1, Ghr, Gys1, Sun1, Ache, Fzd1, Bmpr2, Efna1, Cd2ap, Traf4, Mrpl2, Slc4a3, Ndufb2, Zfyve16,
Hspb1, Nfatc3, Lypd6, Tubgcp5, Ckap5, Rmdn1, Adh5, Mat2b, Smu1, Nek9, Tet2, Tnk1, Ubap2, Man1a, Bclaf1, Aste1, Crhr2, Glrx5, Nfia, Odc1, Rab30, Plaat3, Sumo2, Paf1, Prdm4,
Prdx6, Vmn1r4, Arl6ip6, Uba2, Pik3r3, Rnf215, Snap47, BC051142, Chchd2l2, S100a1, Alkbh1, Pikfyve, Rnf167, Srpk3, Rab13, Cntln, Smc5, Crybg3, Narf, Tmx1, Aurkaip1, Ranbp9, Bcat2, Mylk3, Piga,
Zfp644, Commd1, Bub3, Ccdc137, Uqcrq, Sesn1, Rpl7l1, Col3a1, Stard7, Dnmt3a, Zbed3, Xrra1, Pdha1, Lman1, Eif4g3, Ndufaf5, Alg6, Smtnl2, Gata4, Hif1a, Pde6d, Zcchc9, Bahcc1, Actr10, Fhod1,
Ca7, Utp18, Tcap, Rbm12b1, Med8, Pde12, Plk2, Odr4, Eif3l, Gsk3a, Foxp4, Itsn1, Acbd4, Fn3krp, Osbp, Eif4enif1, Taf4, Shroom1, Scgb1c1, Relch, Psen2, Ctu2, Galns, Tstd1, Rsbn1,
Peli1, Slc12a4, Rfc2, Reep5, Ppargc1a, Ptgs1, Nif3l1, Chrnb1, Slc39a9, Cyp2j9, Pdlim7, Ntn3, Arid5a, Ptdss1, Pir, Bdkrb2, Uba6, Atxn2, Cdv3, Bbs10, Rhbdd3, Cog8, Ccdc18, Psmd10, Pigl,
Med31, Tmem106a, Slc5a6, Tmtc3, R3hcc1l, Alg2, Hhex, Shb, Npm3, Atl2, Fbxw7, Midn, Srsf4, Kdm4b, Med6, Tmem43, Manea, Vars2, Mitf, Zbtb45, Opa3, Schip1, 4930442H23Rik, Apobec2, Nudt2,
Ppm1d, Zdhhc16, Sart3, Calm1, Ngly1, Gemin5, Map4, Slc25a13, Tmem256, Relt, Prpf40b, Serinc1, Dnajc18, G3bp1, Ap1m1, Ahdc1, Cep85, Nudcd3, Dnajc13, Kcnk6, Brpf1, H2bc3, Mfap1a, Tpm2, Fbxo21,
Cd81, Mtch2, Mars1, Cenpc1, Clybl, Ptma, Tcf12, Higd1a, Atf4, Ms4a10, Psmb3, Mageb3, Ywhaz, Mrpl14, Pym1, Lzts2, Slc6a9, Nppa, Ccnf, Mlf2, Mmadhc, Polr1a, Zbtb9, Ncbp1, Gm28047,
Cox5b-ps, Tbx5, Ripk1, Copg1, Iscu, Samtor, Qsox1, Disp2, C1d, Hdac8, Casp2, Dnajb11, Vps39, Itsn2, Clk2, Dolk, Tmsb10, Wwtr1, Lix1, Gnpda1, Ap4e1, Slc68a1, Kazn, Lrsam1, Zmat2,
Raly, Grb2, Dedd, Ccnk, Nfu1, Parn, Samd1, Mtus1, Calu, Xrcc4, Pygo2, Alcam, Egfl7, Pet117, Dgkq, Cstf1, Gabpa, Mrpl9, Gtf2f2, Lyrm4, Gatad1, Cemip, Lfng, Cbr4, Ncapg,
Zfp764l1, Sem1, Mto1, Rpl3, Zkscan8, Dgat2, Gm3086, Zbtb38, Bud13, Atp5f1a, Eif4e, Tyw5, Sclt1, Cavin2, Hspa5, H3-3a, Ptpa, P4hb, Ankdd1b, Rbm4b, Capn15, Gss, Rhbdd2, Atxn2l, Stat6,
Ebpl, 2410002F23Rik, Smtn, Ubr1, Pten, Add3, Cct8, Gpn1, Rbbp9, Mast4, Zfp599, Mbtd1, Txnl1, Poglut2, Arhgap21, Ewsr1, Parl, Kbtbd3, Trpm8, Kmt2d, Cyb5r4, Trip4, Rpl27, Vkorc1, Frmd4b,
Naa50, Safb2, Cers2, Hspb6, Prkag2, Rps6kb1, Mrps15, Psme3ip1, Usf2, Mtnr1a, Klhdc8b, Zmym3, Cln3, Spag9, Mertk, Cyp4f13, Dgke, Mpz, Nrep, Uri1, Plcxd1, Fntb, Stam2, B4galt5, Ndufa3,
Cdkal1, Pacrgl, Retsat, Kdm3b, Sema3a, Araf, Cfap184, Rps14, Vps35, Traj30, Asnsd1, Stbd1, Rfesd, Uck1, Usp53, Ifit2, Zdhhc17, Tmem140, Lipa, Gid8, Rtn4, Las1l, Pfkfb3, Asxl1, Gpn3,
Cpa2, Pde4b, Pik3cb, Ifrd1, Vdac3, Ppfia1, Tec, Snx18, Nsd3, Cav2, Brca1, H2bc4, Pacsin2, Xylt2, Gm42688, Tlnrd1, Pycr3, Ppp4c, Plch1, Rtl8b, Pigs, Gbf1, Gm26965, Dram2, Usp31,
Etfdh, Arhgef3, Col16a1, Lrrc41, Klf4, Clk1, Letm2, Spag7, Col4a2, Slc35d2, Ostm1, Phip, Cept1, Mtfr2, Zdhhc8, Smpdl3b, Dkc1, Wwp1, Slc20a1, Bet1, Phf23, Snrnp70, Zfp960, Ccdc134, Btbd19,
Ivns1abp, Kbtbd8, Adprhl1, Rps12, Mcl1, Prss36, Septin7, Epb41l2, Ier2, Slc22a5, Slc52a3, Eri3, Fkbp9, Polr2d, Hint2, Actr3b, Myo9a, Ankrd13c, Dtx4, Arrdc1, St6galnac4, Adam19, Map2k7, Cacnb4, Hscb,
Plcl1, H2bc18, Etv3, Rrad, Ift122, Ruvbl2, Napa, Slc46a3, Ctdnep1, Rps27, Fabp12, Wasl, Ninl, Slc35f6, Sgk1, Nit2, Prpf38b, Nfya, Ppme1, Syt7, Arhgap29, Oxr1, Zfp457, Ppp1r3c, Dpagt1,
Sh3rf1, Btf3l4, Cog6, Marcks, Def8, Zfp398, Arl5b, Exph5, Nit1, Eri2, Top3b, Tph1, Crtam, Clcn7, Btd, Mier1, Lap3, Fuca2, Dcbld1, Slc61a1, Suv39h1, Zfp820, Pdgfra, Rapgef6, Nup58,
Psmb1, Fam149b, Cntnap2, Setd5, Brd7, Hirip3, Ier5, Zfp959, H2ac15, Ptbp1, Gpd2, Sf3b1, Lsm8, Nufip2, Zfp319, Pnpla7, Pals1, Zc3hc1, Nipsnap2, Ttc39a, Plekhm2, Rbm42, Rflnb, Epha3, Pmp22,
Trmt10c, Sh3d19, Irag1, Mrpl28, Ndrg1, Ccdc86, Trmt112, Gemin4, Appbp2, Hip1r, Noa1, Myo7a, Elmo2, Nfe2l1, Nr2c2, Dmwd, F8, Cbfb, Pip5k1b, Zbtb18, Zic4, Akt1, Sos1, Gramd4, Med16,
Lsm10, Ndufs3, Fbxl15, Naa12, Mxi1, Lman2l, Wdr70, Pimreg, Lpp, Dap, Lix1l, Cstf3, Dgkz, Rab3ip, Slc35e1, Ppa1, Dcaf5, Secisbp2, Usp4, Rspry1, Dhx32, Haus1, Rsrc2, Atg16l2, Rnf146,
Ssbp2, Slc39a14, Nras, Tuba4a, Kbtbd2, Cdo1, Smad5, Zmym5, Epc1, Diaph1, Apip, Hdhd3, Slc25a26, Metap2, Acadl, Stc2, Dsc2, Dipk2a, Hint1, Jund, Mtmr2, Galnt2, Xpr1, Flywch1, Pms1,
Tdrd7, Huwe1, Adgb, Aars2, Pde5a, Zhx1, Dusp11, Sec24c, Acyp1, Wdr53, Ap2b1, Anapc11, Xkrx, Bnip2, Eea1, Ephb3, Togaram2, Igsf3, Tmem168, Hs2st1, Plec, P2rx4, Glud1, Skida1, Snx21,
Hand1, Tgif1, Mr1, Spryd3, Lrrc28, Slc38a2, Mob2, Zfp458, Nsrp1, Ywhah, Dbr1, Yeats4, Rnf227, Pacs2, Ttll5, Rnf34, Crtc3, Ccdc15, Rnf187, Mat2a, Tacc1, Ipo11, Dync2i1, Alas1, Shisa5,
Col4a3, Gipc2, Dennd3, Gnpat, Mdm4, Setd1a, Pigz, Zfp513, Rif1, Tfcp2l1, Zfp385c, Nup205, Rai14, Khdc4, Tex30, Gxylt1, Ankrd27, 6820408C15Rik, Nsl1, Clasp1, Rnf26, Rab11fip3, Gadd45a, Zfand3, Mtcp1,
Ttn, Mgrn1, Zfp512, Dbf4, Ndufs1, Col4a4, Vars1, Snrpb2, Cltc, Dsg1a, Cxcl1, Pisd, Tram1, Myt1, Anapc2, Rplp2, Iffo1, Rps6ka2, Nexn, Efnb1, Creb3l2, Mrpl48, Hdgf, Ager, Slc43a2,
Tubb5, Pygl, Amd1, Gnb2, Cdc123, Wdr43, Rps17, Arnt, Arhgap31, 1700086D15Rik, Cdc14a, Dctn5, Morc3, Dmac2, Bmi1, Kctd10, Fancb, Cxcl10, Dync1i2, Aurka, Mapkapk3, Ndufaf8, Sfmbt2, Pgpep1, Ppp1r12b,
Arid3a, Foxk1, Wsb1, Cyb5a, Rad9b, Cep55, Polr3a, Pdss2, Pex6, Dync1li1, Ctdp1, Glce, Tbc1d7, A330017A19Rik, Slc35e3, Zwint, Ect2, Pdp1, Tma7, Abhd17a, Rbm25, Dcdc2b, Dag1, Plag1, Prorsd1,
Nat10, Scfd2, Baz2b, Tmod2, Uba52, Hsdl2, Actc1, Mtr, Jpt1, Zranb1, Cnksr3, Sqle, Plk3, Nktr, Csnk1g1, Calm2, Depdc1a, Cc2d2a, Mapk3, Traf7, Slc71a2, Pdgfd, Hnrnpdl, Srgap2, Mettl9,
Fndc3a, Thbd, Gps2, Trmt11, Tyw3, Rbm18, Lyrm9, Sugp2, Chchd1, Mlh1, Rab1b, Hnrnph3, Cd2bp2, Fzd6, Ccnd3, Wdr48, Nipa2, Lrfn2, Zfp932, Tfrc, Hipk2, Dek, Ogdh, Oxa1l, Prkar1b,
Tbce, Prpf6, Nck2, Commd5, Gli3, Magoh, Bcdin3d, Traf5, Hsd17b10, Pop4, Tll1, Vamp9, Fdx2, Sar1a, Cebpzos, Rps24, Zfp759, Nrn1l, Ccdc107, Mrpl43, Dnah6, Jmy, Zfp949, Trmt44, Tead2,
Tnfaip8, Sgms1, Ankfy1, Cacng3, Nmnat2, Bckdha, Glod4, Zfp516, Akap1, Pspc1, Adipor2, Fmr1, Rad54l, Rccd1, Fryl, Zwilch, Fdft1, Ahrr, Taf6l, Mzt2, Dpm2, Rnf207, Phf21a, Syngr4, Washc2,
Pard6b, Pcbd2, 6430548M08Rik, Ube2i, Polr2j, Srpk1, Ruvbl1, Atp5mf, Filip1l, Tut7, Epcam, Elac2, Qser1, Ahctf1, Tia1, Cops3, Nol7, Rassf3, Gm10549, Slc7a6os, Slx4, Ncoa5, Bud23, Rplp1, Nphp3,
Dnajc30, Dnaja1, Adss2, Gnptg, Akirin2, Mgat4b, Kifc2, Bloc1s6, Npm1, Pold2, Phpt1, Polr2k, Wars1, 4921517D22Rik, Tecrl, Kif24, Grcc10, Mapk1, Zfp143, Elavl4, Kmt2e, Gtf3c2, Stk38, Togaram1, Agpat1,
Cuta, Fanci, Prodh, Slc50a1, Ift74, Brcc3, Drap1, Gtf2h4, Tmem150a, Ktn1, Mib1, Cep44, Pop1, Pofut2, Hykk, H3c2, Actn2, Cfap126, Erbb2, Dhcr7, St6gal1, Kdg4, Usp21, Vps37b, Cwc27,
Uhrf1, Kiaa0895, Kin, Cops5, Aspscr1, Osgep, Angel2, Nxt1, Cdin1, 4833439L19Rik, Mcam, Trub1, Col2a1, Fyttd1, Vash1, Slc25a40, Pip4k2b, Sox4, Atxn7l2, Cipc, Top1mt, Gtf2e1, Ube2z, B230307C23Rik, Mtln,
Sdf4, Ehd2, Serp1, Tecr, Nfe2l2, Nfkb2, Mrm2, Usp42, Tgm2, Prrt2, Hibadh, Hnrnpu, H2ac11, Anapc10, Tcea1, Spcs2, Hycc1, Akt2, Cdc7, Tmem69, Fbxl12, Mob3c, Hgd, Amdhd2, Pick1,
Trim35, Cramp1, Rad51d, Gpr19, Ints14, Ube2f, Spry1, Wdr25, Ccnl2, Gak, Smpx, Smo, Wdr44, Lmo7, Rnf166, Nsa2, Zfp51, Hras, Cdip1, Anapc4, Zfp768, Fam43a, Sec22a, Mrpl18, Srl,
Aup1, Ripk2, Otogl, Trps1, Ankrd17, Rab10, Eif1ad, Tm7sf3, Slc9a5, Ushbp1, Sin3a, Ldhb, Pnma1, Mettl5, Mtrf1, Trabd, Pfn2, Mrpl1, Chst7, Tubgcp6, Zfp106, Sdha, Donson, Paxbp1, Tmem179b,
Trim55, Sik2, Usb1, Prkci, Mga, Exo5, Oma1, Tmem41b, Senp2, Smg9, Dtx2, Tmx2, Atp5f1b, Tst, Stt3b, Ntf5, Catsper1, Rnf213, Tjap1, Rrp8, Tcof1, Tulp3, Anxa5, Adipor1, Paqr7,
Txnl4a, Mrpl55, Sema4a, Zfp120, Ube3b, Kif23, Ca9, Esrp2, Ltbp1, Rsrp1, Tceal9, Nkiras2, Trnau1ap, Zfp207, Ino80d, Rpap1, Ap5z1, Emid1, Ttc14, Bcl7c, Rps25, Slc37a4, Obsl1, Ptcd3, Rchy1,
Rpgrip1, Aatk, Cotl1, Xrn1, Slc9a1, Nphp1, Fnip1, Eya3, Cep290, Tmem147, Hsf2bp, Cfap410, Snx29, Dot1l, Rp9, Snhg16, Sdc4, Cilk1, Ctnnb1, Golga7, Ubxn1, Aasdh, Id2, Atg4a, Ahnak,
Faf2, Dusp7, Fkbp10, Selenof, 3110021N24Rik, Oplah, Csrp3, Timm10, Arhgef40, P4ha1, Bak1, Ctr9, Tob1, Mccc2, Copa, Stpg1, Evc2, Paip2b, Grid2ip, Ppm1k, Capzb, Zkscan1, Gtf2h3, Rabgef1, Nploc4,
Golga5, Ttyh3, Cep41, Gtf2ird2, Slc3a2, Pnrc2, Rpl39, Usp20, Tnks, Garem1, Tanc1, Pdzd11, Psme3, Spg11, Nop10, Sowahc, Khsrp, Zeb2, Gm17428, Gpr3, E2f8, Ifitm2, Rnf216, Mapda, Slc25a11,
Mien1, Tpk1, Hook2, Rprd1b, Dsg4, Nipal3, Hook1, Mprip, Tmem39a, Nedd8, Stard13, Nt5c3, Prorp, Lsm14a, Ccdc9b, Twsg1, Rad1, Hnrnpl, Tnfaip2, Srsf3, Tsc1, Pdhx, Siah1b, Gtf2f1, Camta2,
Phf6, Ttc19, Fmnl3, Gse1, Ubqln4, B3glct, Zswim8, Rnf157, Atf7ip, Larp7, Dtwd2, Stam, Gabarap, Pgm2l1, Ccdc88a, Pak3, Anapc16, Rad51ap1, Nfrkb, Ndufaf6, Alpk2, Nfib, Scamp3, Ndufb4, Eif4a1,
Tsnaxip1, Abcf1, Arl15, Cspp1, Xpo4, Etf1, Raf1, Itga6, Eeig2, Setd1b, Chmp3, Cdhr4, Cbx6, Larp1b, Celf2, Impdh1, Ltbp4, Ccdc74a, Syvn1, Prdm9, Rcan2, Marchf7, Slc20a2, Fkbp15, Supt16,
Rmi1, Adat1, Wsb2, St7, Abhd11, B3galt4, Sc5d, Mettl4, Afg1l, Rgma, Rpl19, Rps6ka5, Gm5113, Morc2a, Mios, Vcpip1, Pign, Tns3, Scgb1a1, Nprl3, Gm49486, Zfp426, Dhx30, Zfp60, Gmpr2,
Dck, Chd2, Gm10778, Sfpq, Gprc5a, B3galt6, Brap, Ppm1h, Ddx39b, Eif2ak3, Ccn1, Mef2c, Pi4ka, Spc25, Sh3bgr, Tep1, Adamts13, Lsr, Rps21, Rhof, Abca8b, Ppp3cb, Cntrl, Tstd2, Gm10959,
Rlf, Nfyc, Lmcd1, Rpl37, Clpb, Dnali1, Arl6ip4, Fance, Ganc, Cyb5rl, Cisd3, Ppa2, Tepsin, B4gat1, Nadk2, Nisch, Kcnj5, Emilin1, Gm14325, Nuak1, H6pd, Mrpl53, Rab33b, Tef, Lmbr1,
Cnp, Sh3pxd2b, Adora1, Ido2, Zfp958, Polm, Tsc2, Cox7a1, Pde7b, Cdc25b, Arf4, Klhl38, Unc5b, Tnfrsf1a, Arpc5, Axin2, Dzip3, Tnrc6c, Ccdc59, Slc25a16, Gm20422, Ccdc62, Marveld2, Sdhc, Inca1,
Rnf44, Slmap, Gatad2a, Nemp2, Ebp, Ppp2r5a, Itih3, Rcan1, Dna2, Chtf8, Utp4, Uevld, Srrt, Heatr5a, Ube2l6, Zfp952, Sdc2, Bcl9l, Rfng, Eny2, Rala, Pole2, Thumpd3, Wdr75, Bmp2k,
Ice2, Cdkn1c, Actn4, Mef2a, Ramacl, Eloc, Urb2, Baz1a, Slc12a7, Tmem106b, Diablo, Scn1b, Psen1, Fam171a2, Tceal8, Ttc39b, Cyb561a3, Fam131a, Cys1, Ubn2, Agbl5, Luc7l3, Arhgef17, Kiaa0100, Ppm1b,
Akap13, Zscan25, Bcl2l13, Tmem120a, Erh, Smpd3, Foxn2, Gm20721, Plod1, Tprkb, Nup188, Gars1, Mpdu1, Cacnb1, Tmem176a, Rps26, Ecrg4, Kdm3a, Gtf3c3, Zgrf1, Tmf1, Map2k1, Decr2, Rgl2, Eif3j1,
Btbd1, Meis1, Spart, Chsy1, Tbpl1, Ing2, Hexim1, Prkd1, Cul4a, Mfap3l, Mettl6, Mms19, Myo1e, Ppp1cc, Acp6, Dnaaf5, Prpf4, Lins1, Rplp0, Sri, Atg7, Mycbp2, Rpl29, Sh3pxd2a, Ndufab1,
Tatdn3, Tspan12, Tada3, Zbtb3, Aqr, Efnb2, Snip1, Arfrp1, Septin6, Slc6a6, Galt, Ppp1r2, Rgs22, Map3k8, Ddit3, Supt20, Dnaja3, Smarcc1, Tgs1, Prkrip1, Myo1c, Zfp637, Abcf2, Ctif, Dnajc7,
Nudt9, Myocd, Lmod3, H2aj, Rfx5, Ttc36, Dctpp1, Sema6a, Ldlrap1, 4930503L19Rik, Cd24a, Catsperd, Mrpl11, Homez, Tars3, Bivm, Yju2, Rexo5, Tbc1d14, Tanc2, Timm8b, Insig1, Necap2, Uhmk1, Sh2d4a,
Gart, Mpped2, L3mbtl2, Zscan20, Carinh, Cdk14, Pxmp4, Rnf32, H2ac13, Gtpbp6, Pabpc1, Pias4, Atp6ap2, Syncrip, Shc1, Lancl2, Nyap1, Mgat2, Nucb2, Sipa1l1, Traip, Tmem131, Eid2b, Rfx3, Msto1,
Rnf141, Gm28042, Cox4i1, Ncoa4, Hdgfl2, Slc66a3, Znfx1, Gga2, Gde1, Ik, Galnt10, Aktip, Btbd8, Rbpms, Upf1, Arhgef1, Acin1, Fxn, Rpl41, Cage1, Dnajb4, Chuk, Trmt10a, Wdr81, Smim14,
Dcp1a, Trp53i13, Ca11, Foxo4, Apbb1, Mlana, Capza2, Max, Smarca4, Tpgs2, Top2a, Socs1, Egf, Ccdc174, Ttyh2, Faxdc2, Lamtor4, Eml4, Ppp1r14b, Agpat4, Itpkc, Snai2, Sgf29, Cybc1, Gm19426,
Cep57l1, Mylip, Mettl25, Cenpu, Rtf2, Actb, Crip2, Inpp5f, Kat14, Eif3b, Gins1, Ppp3ca, Trim56, Sh3gl3, Tet1, Mbtps1, Ilk, Arhgef12, Sugct, Pgrmc2, Tbl2, Xpo1, Arhgap39, Hsf2, Wdr5b,
Pi4kb, Nol8

Transcription factor: Nkx2-5 (NK2 homeobox 5)
